mitochondrial pyruvate carrier deficiency
Homo sapiens, Rat Genome Database disease ontology annotations

A mitochondrial metabolism disease that is characterized by delayed psychomotor development and lactic acidosis with a normal lactate/pyruvate ratio resulting from impaired mitochondrial pyruvate oxidation and has material basis in homozygous mutation in the BRP44L gene on chromosome 6q27.

Identifier: DOID:0080363
Synonyms: MPC1-RELATED CONDITION; MPYCD
Parent terms: is a autosomal recessive disease; is a lactic acidosis; is a mitochondrial metabolism disease; is a Pyruvate Metabolism, Inborn Errors; is a Psychomotor Disorders
Evidence codes: IAGP association of genotype and phenotype

Genes annotated directly (1):
- MPC1 (mitochondrial pyruvate carrier 1): IAGP from ClinVar; IAGP from OMIM; IAGP from ClinVar PMID:22628558; 2 more
